Organism: Homo sapiens
Source: miEAA, miRTarBase mature

microRNAs (2):
hsa-miR-221-3p, hsa-miR-222-3p

microRNA set: DIRAS3
